Organism: Mus musculus
Source: Gene Ontology annotations
Aspect: biological process
Evidence codes: IEA electronic annotation; IMP mutant phenotype; ISO sequence orthology

Genes annotated directly (10):
- Slc5a3 (solute carrier family 5 (inositol transporters), member 3): acts upstream of or within, IMP PMID:12582158
- Phox2b (paired-like homeobox 2b): involved in, IEA
- Ntsr1 (neurotensin receptor 1): involved in, ISO; IEA
- Glra1 (glycine receptor, alpha 1 subunit): acts upstream of or within, IMP PMID:11742725; IMP PMID:12380014
- Pask (PAS domain containing serine/threonine kinase): involved in, IMP PMID:18509100
- Mecp2 (methyl CpG binding protein 2): involved in, IEA
- Nr4a2 (nuclear receptor subfamily 4, group A, member 2): acts upstream of or within, IMP PMID:14742729
- Grin1 (glutamate receptor, ionotropic, NMDA1 (zeta 1)): acts upstream of or within, IMP PMID:10777815; IMP PMID:8313466; IMP PMID:8713451
- Cc2d1a (coiled-coil and C2 domain containing 1A): acts upstream of or within, IMP (occurs in neuron; occurs in brainstem) PMID:26826102
- Phox2a (paired-like homeobox 2a): acts upstream of or within, IMP PMID:17218061 | involved in, IEA

Further genes annotated to more specific terms (17):
Adora1, Atp1a2, Fto, Gls, Grp, Grpr, Gsx2, Mtg1, Mtg2, Nlgn1, Nlgn2, Nlgn3, Nmb, Nmbr, Pbx3, Tlx3, Tshz3

GO term: regulation of respiratory gaseous exchange
Any process that modulates the frequency, rate or extent of the process of gaseous exchange between an organism and its environment.
Identifier: GO:0043576
Parent terms: is a regulation of multicellular organismal process
Regulates: regulates respiratory gaseous exchange by respiratory system
Child terms with annotated genes: regulation of respiratory system process (17); negative regulation of respiratory gaseous exchange (1); positive regulation of respiratory gaseous exchange (4)
